Organism: Schizosaccharomyces pombe
Source: PomBase single-locus phenotype annotations

Genes whose perturbation gives this phenotype (6):
- isp6 (vacuolar serine protease Isp6): isp6delta (deletion, Western blot assay) PMID:11872168
- mug14 (adducin, involved in actin cytoskeleton organization): mug14delta (deletion, microscopy) PMID:34086083
- zfs1 (zinc finger protein): zfs1-6A (amino_acid_mutation, Not assayed or wild type, quantitative PCR) PMID:29084823; zfs1-6E (amino_acid_mutation, Not assayed or wild type, quantitative PCR) PMID:29084823; zfs1delta (deletion, Western blot assay) PMID:29084823
- par1 (serine/threonine protein phosphatase PP2A regulatory subunit B-56 Par1): par1delta (deletion, Western blot assay) PMID:32361273
- pap1 (DNA-binding transcription factor, oxidative stress-responsive Pap1/Caf3): pap1delta (deletion, reporter gene assay) PMID:15765057
- map3 (pheromone M-factor receptor Map3): map3-dn9 (partial_amino_acid_deletion, Not assayed or wild type, Western blot assay) PMID:29453312

Further genes annotated to more specific terms (1):
- srw1 (substrate-specific mitotic G1 APC coactivator Srw1/Ste9)

Phenotype: normal protein level during nitrogen starvation
A cell phenotype in which the amount of protein measured in a cell that is subject to nitrogen starvation is normal (i.e. indistinguishable from wild type). Total protein or a specific protein may be affected.
Identifier: FYPO:0004084
Synonyms: normal cellular protein level during nitrogen starvation; normal protein level during nitrogen depletion; normal protein level during nitrogen deprivation
Parent terms: is a normal protein level
Child terms with annotated genes: normal protein level during cell cycle arrest in mitotic G1 phase in response to nitrogen starvation (1)
